Disease: Smith-Kingsmore Syndrome
Species: Homo sapiens
Database: Rat Genome Database disease ontology annotations
Description: A rare autosomal dominant syndromic intellectual disability syndrome characterized by macrocephaly, seizures, umbilical hernia, and facial dysmorphic features including frontal bossing, midface hypoplasia, small chin, hypertelorism with downslanting palpebral fissures, depressed nasal bridge, smooth philtrum, and thin upper lip.
Identifier: DOID:9004356
Synonyms: macrocephaly-intellectual disability-neurodevelopmental disorder-small thorax syndrome; macrocephaly, seizures, mental retardation, umbilical hernia, and facial dysmorphism; MINDS syndrome; OVERGROWTH SYNDROME; SKS
Parent terms: is a umbilical hernia; is a intellectual disability; is a visual epilepsy; is a syndrome; is a Craniofacial Abnormalities
Evidence codes: IAGP association of genotype and phenotype

Genes annotated directly (4):
- PIK3R1 (phosphoinositide-3-kinase regulatory subunit 1): IAGP from ClinVar
- PIK3R2 (phosphoinositide-3-kinase regulatory subunit 2): IAGP from ClinVar PMID:25741868
- CCDC40 (coiled-coil domain 40 molecular ruler complex subunit): IAGP from ClinVar PMID:25741868
- MTOR (mechanistic target of rapamycin kinase): IAGP from ClinVar; IAGP from OMIM; IAGP from ClinVar PMID:17360675; 6 more
